dopaminergic neuron differentiation
Macaca mulatta, Gene Ontology annotations

The process in which a neuroblast acquires the specialized structural and functional features of a dopaminergic neuron, a neuron that secretes dopamine.

Identifier: GO:0071542
Parent terms: is a neuron differentiation
Child terms with annotated genes: midbrain dopaminergic neuron differentiation (8)
Aspect: biological process
Evidence codes: IBA biological aspect of ancestor; IEA electronic annotation

Genes annotated directly (3):
- CDNF (cerebral dopamine neurotrophic factor): involved in, IBA
- MANF (mesencephalic astrocyte derived neurotrophic factor): involved in, IBA
- NR4A2 (nuclear receptor subfamily 4 group A member 2): involved in, IBA; IEA

Genes annotated directly: involved in, IEA (10):
- LMX1A (LIM homeobox transcription factor 1 alpha)
- FGF8 (fibroblast growth factor 8)
- WNT5A (Wnt family member 5A)
- PHOX2B (paired like homeobox 2B)
- OTX2 (orthodenticle homeobox 2)
- FOXA2 (forkhead box A2)
- LRP6 (LDL receptor related protein 6)
- SFRP1 (secreted frizzled related protein 1)
- WNT1 (Wnt family member 1)
- VEGFD (vascular endothelial growth factor D)

Further genes annotated to more specific terms (5):
- RAC1 (Rac family small GTPase 1)
- WNT2 (Wnt family member 2)
- CTNNB1 (catenin beta 1)
- WNT3 (Wnt family member 3)
- WNT9B (Wnt family member 9B)
